# THIOGUANOSINE

Organism: Homo sapiens
Source: DGIdb

Targets (5):
- EHMT2 (euchromatic histone lysine methyltransferase 2): DTC
- IDH1 (isocitrate dehydrogenase (NADP(+)) 1): DTC
- KDM4A (lysine demethylase 4A): DTC
- PAX8 (paired box 8): DTC
- PLK1 (polo like kinase 1): DTC
